ciliary tip
Sus scrofa, Gene Ontology annotations

Part of the cilium where the axoneme ends. The ciliary tip has been implicated in ciliary assembly and disassembly, as well as signal transduction.

Identifier: GO:0097542
Synonyms: cilial tip; cilium tip; flagellar tip; flagellum tip
Parent terms: is a cellular anatomical structure; part of cilium
Aspect: cellular component
Evidence codes: IBA biological aspect of ancestor; IEA electronic annotation

Genes annotated directly (4):
- ARMC9 (armadillo repeat containing 9): is active in, IBA
- ODAD3 (outer dynein arm docking complex subunit 3): is active in, IBA
- STK36 (serine/threonine kinase 36): is active in, IEA
- ULK4 (unc-51 like kinase 4): is active in, IEA

Genes annotated directly: located in, IEA (20):
- TUBB3 (tubulin beta 3 class III)
- KIF7 (kinesin family member 7)
- TUBB (tubulin beta class I)
- BBS9 (Bardet-Biedl syndrome 9)
- PSMA6 (proteasome 20S subunit alpha 6)
- IFT38 (intraflagellar transport 38)
- GLI2 (GLI family zinc finger 2)
- IFT88 (intraflagellar transport 88)
- IFT54 (intraflagellar transport 54)
- LCA5 (lebercilin LCA5)
- RP1
- NPHP3 (nephrocystin 3)
- IFT52 (intraflagellar transport 52)
- CFAP221 (cilia and flagella associated protein 221)
- RPGRIP1 (RPGR interacting protein 1)
- GRIN2B (glutamate ionotropic receptor NMDA type subunit 2B)
- CDKL5 (cyclin dependent kinase like 5)
- TUBB1 (tubulin beta 1 class VI)
- TUBB4A (tubulin beta 4A class IVa)
- ARL6 (ADP ribosylation factor like GTPase 6)
